# autosomal dominant nonsyndromic deafness 40

Organism: Mus musculus
Source: Alliance of Genome Resources disease annotations
Evidence codes: IEA electronic annotation

An autosomal dominant nonsyndromic deafness that has material basis in mutation in the CRYM gene on chromosome 16p12.

Associated genes (1):
- Crym (crystallin, mu): implicated via orthology, IEA based on CRYM (Hsa)

Identifier: DOID:0110566
Synonyms: autosomal dominant deafness 40; AUTOSOMAL DOMINANT NONSYNDROMIC HEARING LOSS 40; DFNA40
Parent terms: is a autosomal dominant nonsyndromic deafness
